Organism: Homo sapiens
Source: miEAA, NPInter mature

microRNAs (48):
hsa-miR-1231, hsa-miR-1238-3p, hsa-miR-1283, hsa-miR-129-2-3p, hsa-miR-1290, hsa-miR-1324, hsa-miR-146a-3p, hsa-miR-155-3p, hsa-miR-185-3p, hsa-miR-1910-5p, hsa-miR-19a-3p, hsa-miR-19b-1-5p, hsa-miR-19b-2-5p, hsa-miR-211-5p, hsa-miR-2110, hsa-miR-2113, hsa-miR-3150a-3p, hsa-miR-3190-5p, hsa-miR-3191-3p, hsa-miR-3198, hsa-miR-335-3p, hsa-miR-374b-3p, hsa-miR-377-3p, hsa-miR-421, hsa-miR-4259,
hsa-miR-4271, hsa-miR-4274, hsa-miR-4294, hsa-miR-4306, hsa-miR-4309, hsa-miR-4314, hsa-miR-4315, hsa-miR-4326, hsa-miR-448, hsa-miR-455-3p, hsa-miR-491-3p, hsa-miR-499a-3p, hsa-miR-501-3p, hsa-miR-513b-5p, hsa-miR-516b-3p, hsa-miR-548k, hsa-miR-548n, hsa-miR-571, hsa-miR-576-3p, hsa-miR-590-3p, hsa-miR-597-5p, hsa-miR-625-3p, hsa-miR-924

microRNA set: CELF4
